Organism: Homo sapiens
Source: Rat Genome Database disease ontology annotations
Evidence codes: IAGP association of genotype and phenotype

Genes annotated directly (1):
- PAN2 (poly(A) specific ribonuclease subunit PAN2): IAGP from ClinVar; IAGP from OMIM

Disease: developmental delay with variable cardiac and renal congenital anomalies and dysmorphic facies
An autosomal recessive intellectual developmental disorder characterized by congenital anomalies that mainly affect the cardiac and/or renal systems, dysmorphic craniofacial features apparent from birth, and mild to moderate neurodevelopmental delay, usually with hypotonia, delayed walking, impaired intellectual development, and poor speech acquisition, that has material basis in homozygous mutation in the PAN2 gene on chromosome 12q13.
Identifier: DOID:0070712
Synonyms: DEDCRF; DEVELOPMENTAL DELAY WITH VARIABLE CARDIAC AND RENAL CONGENITAL ANOMALIES AND DYSMORPHIC FACIES
Parent terms: is a autosomal recessive intellectual developmental disorder
